formin-nucleated actin cable assembly
Macaca mulatta, Gene Ontology annotations

The aggregation, arrangement and bonding together of a set of components to form a formin-nucleated actin cable. A formin-nucleated actin cable is an actin filament bundle that consists of short filaments organized into bundles of uniform polarity, and is nucleated by formins.

Identifier: GO:0070649
Synonyms: formin-nucleated actin cable formation
Parent terms: is a parallel actin filament bundle assembly; is a formin-nucleated actin cable organization
Aspect: biological process
Evidence codes: IBA biological aspect of ancestor; IEA electronic annotation

Genes annotated directly (5):
- FMN1 (formin 1): involved in, IBA
- FMN2 (formin 2): involved in, IBA; IEA
- SPIRE1 (spire type actin nucleation factor 1): involved in, IEA
- SPIRE2 (spire type actin nucleation factor 2): involved in, IEA
- WASL (WASP like actin nucleation promoting factor): involved in, IBA
